Cell type: Tumor cells, Melanoma
Species: Homo sapiens
Database: singleCellBase
Subtypes: Neural crest stem cells; Invasive cells; SMC; Pigmented cells
Papers: Toward Minimal Residual Disease-Directed Therapy in Melanoma
Tissue: Melanoma

Markers, PMID 30017245 (5):
GFRA2 SLITRK6 L1CAM AQP1 NGFR

Markers, PMID 30017245 (5):
- BGN (biglycan)
- CCN1 (cellular communication network factor 1)
- SLIT2 (slit guidance ligand 2)
- TGM2 (transglutaminase 2)
- TNC (tenascin C)

Markers, PMID 30017245 (5):
- CD36 (CD36 molecule (CD36 blood group))
- DLX5 (distal-less homeobox 5)
- SGK233
- SLC12A7 (solute carrier family 12 member 7)
- SLC7A8 (solute carrier family 7 member 8)

Markers, PMID 30017245 (5):
- GPR143 (G protein-coupled receptor 143)
- MLPH (melanophilin)
- RAB27A (RAB27A, member RAS oncogene family)
- SLC24A5 (solute carrier family 24 member 5)
- TRPM1 (transient receptor potential cation channel subfamily M member 1)
